Organism: Homo sapiens
Source: Enrichr library Jensen TISSUES
Set type: genes or proteins expressed in a tissue or cell type
Resource: http://tissues.jensenlab.org/

Genes (14):
TNFRSF11B, CPXM1, DCSTAMP, CTSK, ACP5, MMP9, CALCR, TNFRSF11A, TNFSF11, TRAF6, CSF1, NFATC1, ATP6V0D2, OSCAR

Gene list: Preosteoclast
